Organism: Drosophila melanogaster
Source: FlyEnrichr library GO Biological Process 2018
Set type: genes annotated to a Gene Ontology biological process

Genes (12):
- e(y)2 (enhancer of yellow 2)
- e(y)2b (enhancer of yellow 2b)
- Nup93-1 (Nucleoporin 93kD-1)
- Nup93-2 (Nucleoporin 93kD-2)
- nxf2 (nuclear RNA export factor 2)
- Nxf3 (Nuclear export factor 3)
- nxf4 (nuclear export factor 4)
- Nxt1 (NTF2-related export protein 1)
- PCID2 (PCI domain-containing protein 2)
- sbr (small bristles)
- xmas (xmas)
- ZC3H3 (ZC3H3)

Gene set: poly(A)+ mRNA export from nucleus (GO:0016973)
